# sterol regulatory element-binding protein signaling pathway

Organism: Rattus norvegicus
Source: Rat Genome Database Pathway Ontology annotations
Evidence codes: ISO sequence orthology

The sterol regulatory element-binding protein (SREBP) pathway has important roles in the control of lipid and cholesterol metabolism. SREBPs are sterol-regulated transcription factors that belong to the bHLH family.

Genes annotated directly (7):
- Insig1 (insulin induced gene 1): ISO PMID:19933148
- Insig2 (insulin induced gene 2): ISO PMID:19933148
- Mbtps1 (membrane-bound transcription factor peptidase, site 1): ISO PMID:19933148
- Mbtps2 (membrane-bound transcription factor peptidase, site 2): ISO PMID:19933148
- Scap (SREBF chaperone): ISO PMID:19933148
- Srebf1 (sterol regulatory element binding transcription factor 1): ISO PMID:19933148
- Srebf2 (sterol regulatory element binding transcription factor 2): ISO PMID:19933148

Identifier: PW:0000753
Parent terms: is a transcription pathway via transcription factor mediated signaling; is a basic helix-loop-helix signaling pathway
